Gene list: Premature Birth
Species: Homo sapiens
Database: Enrichr library PhenGenI Association 2021
Set type: genes mapped to variants associated with a trait
Resource: https://www.ncbi.nlm.nih.gov/gap/phegeni

Genes (10):
ARF4P5 DCP1A GLIS3 MIR3144 RNASET2 RPL13AP15 RPS25P4 SMAD9 SORL1 ST13P20
